Gene list: Personality Inventory
Species: Homo sapiens
Database: Enrichr library PhenGenI Association 2021
Set type: genes mapped to variants associated with a trait
Resource: https://www.ncbi.nlm.nih.gov/gap/phegeni

Genes (152):
A4GALT, ABCB4, ABLIM3, AGAP1, AHR, ANXA4, AOX2P, ARSB, ATP8A2, ATXN7L3B, BDH1, BFSP2, BUD13, CALU, CCBE1, CCDC102B, CDC42P6, CELF4, CEP162, CRY1, CYLD, CYYR1-AS1, DIO2, DLG1-AS1, DUSP10,
EEF1A1, ELP1, EPHA4, ERCC4, FGF10, FGF5, FKTN, FLRT2, FSD1L, GALC, GAPDHP56, GARIN1B, GLRX3P1, GTF2F2P2, GUSBP12, HSD17B7P2, ITIH5, KCTD12, LINC00309, LINC00624, LINC00708, LINC00919, LINC01132, LINC01164, LINC02817,
LINC02961, LMO7DN, LOC100129055, LOC101927121, LOC255187, LOC284241, LOC400499, LOC401287, LRP1B, LSP1P1, LYZL1, MARCKSP1, MBOAT7, MDN1, MGAT5, MIPEP, MIR3147, MIR4268, MIR4433B, MIR548AG1, MRPL50P1, MRPS25P1, MTMR7, MTO1, MVB12B,
NAALADL2, NCKAP5, NDE1P1, NEK6, NFATC1, NMTRS-TGA3-1, NPHP4, NTN1, OR5AL1, OR5AL2P, OR8L1P, OR8U1, OR8U3, PABPC3, PBX3, PCAT1, PCSK5, PCSK6, PDLIM1P3, PLIN3, PPARGC1A, PRMT6, PRNCR1, PRPF38AP1, RIPK2,
RNA5SP102, RNA5SP272, RNY4P5, RPL15P15, RPL21P36, RPL21P93, RPL34P31, RPL36AP16, RPL7AP28, SCD5, SCP2D1-AS1, SETP7, SH3TC2, SHISA9, SHKBP1, SINHCAFP3, SLC17A5, SLC25A37, SLC25A5P3, SLC8A1-AS1, SLC9A2, SLC9A4, SMARCE1P2, SMIM21, SMNP,
SMOC1, SNORD93, SNX13, SRIP1, SS18, TBC1D31, TCERG1L, THBS2, TOMM7, TOX3, TRMT112P6, TRSUP-CTA3-1, TSPAN14, TUFMP1, UBE2E1, UBE2E2, UBR5, UQCRHP2, VENTXP3, VN1R71P, VSTM2A, XYLT1, YWHAZP2, ZNF37A, ZNF516,
ZNF521, ZNF684
